axonal transport (GO:0098930)
Caenorhabditis elegans, WormEnrichr library GO Biological Process GeneRIF

Set type: genes linked to the term through PubMed papers that mention both

Genes (26):
- lin-2 (Protein lin-2)
- lrk-1 (Leucine-rich repeat serine/threonine-protein kinase 1)
- unc-33 (Amidohydrolase-related domain-containing protein;Protein unc-33)
- dlk-1 (Mitogen-activated protein kinase kinase kinase dlk-1)
- lin-4 (ncRNA)
- sam-4 (BLOC-1-related complex subunit 5)
- mec-17 (Alpha-tubulin N-acetyltransferase 1;N-acetyltransferase domain-containing protein)
- eff-1 (Protein kinase domain-containing protein)
- unc-16 (JNK-interacting protein)
- syd-2 (Liprin-alpha)
- unc-104 (Kinesin-like protein unc-104)
- unc-44 (AO66 ankyrin;Ankyrin-2;Trans-sialidase;UNC-44;ZU5 domain-containing protein)
- let-92 (Serine/threonine-protein phosphatase 2A catalytic subunit)
- unc-43 (Calcium/calmodulin-dependent protein kinase II association-domain domain-containing protein;Calcium/calmodulin-dependent protein kinase type II)
- unc-51 (Serine/threonine-protein kinase unc-51)
- ptl-1 (Microtubule-associated protein)
- arl-8 (ADP-ribosylation factor-like protein 8B)
- unc-116 (Kinesin heavy chain)
- cdk-5 (Cyclin-dependent-like kinase 5)
- dat-1 (Sodium-dependent dopamine transporter)
- mec-7 (Tubulin beta-1 chain)
- sad-1 (Serine/threonine kinase SAD-1)
- par-1 (Serine/threonine-protein kinase par-1)
- ced-7 (ABC transporter ced-7;ABC transporter domain-containing protein)
- dnc-1 (Dynactin subunit 1;Dynein associated protein domain-containing protein)
- let-7 (ncRNA)
